Organism: Mus musculus
Source: Mouse Genome Informatics, Mammalian Phenotype annotations of single-gene genotypes

Genes whose perturbation gives this phenotype (8):
- Cckbr (cholecystokinin B receptor): Cckbr<tm1Tom>/Cckbr<tm1Tom> PMID:15168241
- Clmp (CXADR-like membrane protein): Clmp<tm1.1Fgr>/Clmp<tm1.1Fgr> PMID:29361518
- Hecw2 (HECT, C2 and WW domain containing E3 ubiquitin protein ligase 2): Hecw2<tm1.1Fhe>/Hecw2<tm1.1Fhe> PMID:25555806
- Mir10b (microRNA 10b): Mir10b<em1Rosay>/Mir10b<em1Rosay> PMID:37723933
- Nos1 (nitric oxide synthase 1, neuronal): Nos1<tm1Plh>/Nos1<tm1Plh> PMID:10982771
- Npr2 (natriuretic peptide receptor 2): Npr2<slw>/Npr2<slw> PMID:20616347
- P2ry14 (purinergic receptor P2Y, G-protein coupled, 14): P2ry14<tm1.1Shbg>/P2ry14<tm1.1Shbg> PMID:24993824
- Slc18a2 (solute carrier family 18 (vesicular monoamine), member 2): Slc18a2<tm2Kmo>/Slc18a2<tm2Kmo> PMID:19553450

Phenotype: impaired gastric peristalsis
an increase in the time required for solids or liquids to leave the stomach and enter the intestines
Identifier: MP:0009854
Synonyms: delayed gastric emptying; gastroparesis
Parent terms: is a abnormal gastrointestinal motility
